Phenotype: normal glycerophospholipid level during vegetative growth
Species: Schizosaccharomyces pombe
Database: PomBase single-locus phenotype annotations
Description: A cell phenotype in which the amount of glycerophospholipid measured in a cell is normal (i.e. indistinguishable from wild type) when the cell is in the vegetative growth phase of the life cycle.
Identifier: FYPO:0008237
Parent terms: is a normal level of substance in cell

Genes whose perturbation gives this phenotype (1):
- plb1 (lysophospholipase 1): plb1-98 (amino_acid_mutation, Not assayed or wild type, Substance quantification) PMID:38424265; plb1delta (deletion, Substance quantification) PMID:38424265
